# axon terminus

Organism: Drosophila melanogaster
Source: Gene Ontology annotations
Aspect: cellular component
Evidence codes: IBA biological aspect of ancestor; IDA direct assay

Terminal inflated portion of the axon, containing the specialized apparatus necessary to release neurotransmitters. The axon terminus is considered to be the whole region of thickening and the terminal button is a specialized region of it.

Genes annotated directly (13):
- alphaSnap (alpha Soluble NSF attachment protein): located in, IDA PMID:15102912
- brp (bruchpilot): located in, IDA PMID:31235647
- CarT (Carcinine transporter): located in, IDA PMID:26713872
- Lrp4 (LDL receptor related protein 4): located in, IDA PMID:28606304
- na (narrow abdomen): located in, IDA PMID:16364900
- orb2 (orb2): located in, IDA PMID:21900268
- Rab5 (Rab5): located in, IDA PMID:12876219
- Sec15 (Secretory 15): located in, IDA PMID:15848801
- SerT (Serotonin transporter): located in, IDA PMID:16470720
- Shaw (Shaker cognate w): is active in, IBA
- Shawl (Shaw-like): is active in, IBA
- Srpk79D (Serine-arginine protein kinase at 79D): located in, IDA PMID:28606304
- unc-104 (uncoordinated-104): located in, IDA PMID:31235647

Further genes annotated to more specific terms (71):
- Abp1 (Actin binding protein 1)
- Alk (Anaplastic lymphoma kinase)
- Ank2 (Ankyrin 2)
- Arl8 (ADP ribosylation factor-like 8)
- Atg8a (Autophagy-related 8a)
- Burs (Bursicon)
- cact (cactus)
- CASK (CASK)
- Cbp53E (Calbindin 53E)
- CCKLR-17D1 (Cholecystokinin-like receptor at 17D1)
- ChAT (Choline acetyltransferase)
- comt (comatose)
- cpx (complexin)
- Csp (Cysteine string protein)
- cup (cup)
- DCTN1-p150 (Dynactin 1, p150 subunit)
- dl (dorsal)
- dlg1 (discs large 1)
- Eaat1 (Excitatory amino acid transporter 1)
- Efhc1.1 (EF-hand domain containing 1.1)
- ena (enabled)
- EndoA (Endophilin A)
- Exo70 (Exocyst 70)
- Fak (Focal adhesion kinase)
- Fas2 (Fasciclin 2)
- fusl (fuseless)
- g (garnet)
- Grip (Glutamate receptor interacting protein)
- gukh (GUK-holder)
- jeb (jelly belly)
- kek6 (kekkon 6)
- Lrrk (Leucine-rich repeat kinase)
- Magi (magi)
- metro (menage a trois)
- Mical (Molecule interacting with CasL)
- MICAL-like (MICAL-like)
- mir-274 (mir-274 stem loop)
- mnb (minibrain)
- Mob4 (MOB kinase activator 4)
- mtg (mind the gap)
- Nrx-1 (Neurexin 1)
- nSyb (neuronal Synaptobrevin)
- par-1 (par-1)
- par-6 (par-6)
- Past1 (Putative Achaete Scute Target 1)
- Pldn (Pallidin)
- Prosap (prosap)
- prt (portabella)
- pum (pumilio)
- Rab11 (Rab11)
- Rab2 (Rab2)
- Rab3-GEF (Rab3 GDP-GTP exchange factor)
- ric8a (ric8a)
- Rop (Ras opposite)
- Scamp (scamp)
- SH3PX1 (SH3 and PX domain containing 1)
- sky (skywalker)
- Snap25 (Synaptosomal-associated protein 25kDa)
- spartin (spartin)
- spas (spastin)
- stau (staufen)
- Syn (Synapsin)
- Synd (Syndapin)
- Synj (Synaptojanin)
- Syt1 (Synaptotagmin 1)
- Syx1A (Syntaxin 1A)
- unc-13 (unc-13)
- VAChT (Vesicular acetylcholine transporter)
- Vmat (Vesicular monoamine transporter)
- Vps35 (Vacuolar protein sorting 35)
- wg (wingless)

Identifier: GO:0043679
Synonyms: axon terminal; nerve ending
Parent terms: is a neuron projection terminus; is a presynapse; part of distal axon
Child terms with annotated genes: terminal bouton (74)
